# Mitochondrial DNA depletion syndrome, myopathic form ORPHA:254875

Organism: Homo sapiens
Source: Enrichr library Orphanet Augmented 2021
Set type: genes associated with a disease
Resource: http://www.orphadata.org/

Genes (101):
ABLIM3, ACSL1, ALDH3B1, ARHGEF40, ARPIN, ASAH1, ATOSB, ATP2B4, BCL6, BST1, C1R, C1RL, C6orf89, CALCOCO1, CAMK1, CAVIN2, CCDC149, CCPG1, CD14, CD302, CD68, CD99L2, CEBPD, CFH, CLEC3B,
COL8A2, COPZ2, CPQ, CRYL1, CST3, CTSB, CTSO, CYBRD1, CYP27A1, CYP4V2, DDO, DOCK5, FAM20C, FBXL5, FCGRT, FOSL2, GABARAPL1, GASK1B, GNPTG, GNS, GSN, H6PD, HGSNAT, HNMT, IGFBP7,
IL13RA1, IRAG1, ITM2B, LRP1, LTBP2, LTBR, LYNX1, MAN2B2, MEGF9, MICAL2, MRAS, MVP, NBR1, NDRG1, NFIC, NFIX, OAF, OSBPL5, PDK4, PHC2, PID1, PINK1, PLAC9, PLB1, PSAP,
PTGDS, RETSAT, RIN2, RNASE4, SFXN3, SGMS2, SIRPA, SLC27A1, SMPD1, SNHG28, SPRYD3, SUMF1, TGFBI, TIMP2, TK2, TLR4, TMBIM1, TNFRSF1A, TNS1, TOM1L2, TRIM8, VSIR, WDFY3, ZBTB4, ZBTB47,
ZCCHC24
